Gene set: centrosome localization (GO:0051642)
Species: Danio rerio
Database: FishEnrichr library GO Biological Process GeneRIF Predicted zscore
Set type: genes predicted for the term from their co-expression with genes already linked to it

Genes (107):
adar, ahctf1, ahi1, ajuba, aldh1a2, anln, aspm, asz1, aurka, brca2, caprin2, ccnb1, ccnb2, ccne1, cdc25b, cdh1, cdk2, cdkl1, cdt1, cep72, cetn4, cfap53, chd7, chd8, cnot8,
ctcf, ctnna1, ctnnb2, ctsba, daw1, ddx39ab, ddx4, dmrt1, dnaaf4, drc4, dtl, dvl2, ehd1b, elavl1a, elavl2, epb41l5, esco2, ezh2, fbl, fgfr1a, foxj1a, gdf3, gsdf, gspt1l, hcfc1a,
hells, hmmr, ift54, ift56, irag2, kif11, kif17, llgl1, lmo7b, lnx2b, micall2a, micall2b, mkks, nanog, ncapd2, ncaph, ninl, nolc1, nucleolin, nusap1, ofd1, pak4, pip5k1aa, piwil2, plk1,
plxnb2a.1, pou5f3, prmt6, prpf8, rac1a, racgap1, rarab, rbpja, ror2, ruvbl1, ruvbl2, sall4, sass6, slc16a3b, slc2a10, smad5, smarca4a, snu13b, sox11b, ssrp1a, sycp1, tdgf1, tjp3, tnpo2a, top2a,
tor1, ttk, uhrf1, unga, vangl2, wee1, znf574
